GO term: nuclear migration
Species: Aspergillus nidulans FGSC A4
Database: Gene Ontology annotations
Description: The directed movement of the nucleus to a specific location within a cell.
Identifier: GO:0007097
Synonyms: establishment of position of nucleus; nuclear movement; nuclear positioning; nucleus migration; nucleus positioning; positioning of nucleus
Parent terms: is a intracellular transport; is a nucleus localization; is a establishment of organelle localization
Child terms with annotated genes: nuclear migration along microtubule (11); nuclear migration by microtubule mediated pushing forces (5)
Aspect: biological process
Evidence codes: IBA biological aspect of ancestor; IEA electronic annotation; IMP mutant phenotype

Genes annotated directly (9):
- ANIA_00253 (DNA topoisomerase 1): involved in, IEA
- ANIA_01953 (actin-related protein ArpA): acts upstream of or within, IMP PMID:18410488
- ANIA_03062 (protein pcpA): acts upstream of or within, IMP PMID:23087372
- ANIA_03589 (dynactin subunit 2): acts upstream of or within, IMP PMID:18410488
- ANIA_04917 (protein nudR): acts upstream of or within, IMP PMID:18410488
- apsA (protein apsA): acts upstream of or within, IMP PMID:8025681
- nudA (dynein heavy chain): involved in, IBA; IEA | acts upstream of or within, IMP PMID:12686603; IMP PMID:8134356
- nudE: acts upstream of or within, IMP PMID:10931877
- nudF (dynein regulator nudF): acts upstream of or within, IMP PMID:10931877; IMP PMID:7612965

Further genes annotated to more specific terms (14):
ANIA_02101 ANIA_04664 ANIA_05082 ANIA_05873 ANIA_06323 ANIA_10627 benA eb1 klpA nudC nudG nudI tubA tubB
